microRNA set: lactosylceramide alpha-2,3-sialyltransferase activity (GO:0047291)
Species: Homo sapiens
Database: miEAA, GO Annotations indirect mature

microRNAs (18):
- hsa-miR-30d-5p
- hsa-miR-30a-5p
- hsa-miR-3944-5p
- hsa-miR-335-5p
- hsa-miR-30c-5p
- hsa-miR-186-5p
- hsa-miR-298
- hsa-miR-524-5p
- hsa-miR-7-5p
- hsa-miR-30e-5p
- hsa-miR-30b-5p
- hsa-miR-6806-5p
- hsa-miR-6499-3p
- hsa-miR-520d-5p
- hsa-miR-143-5p
- hsa-miR-4789-5p
- hsa-miR-4468
- hsa-miR-374a-5p
